Gene list: MATN2
Species: Homo sapiens
Database: Harmonizome dataset Pathway Commons Protein-Protein Interactions
Description: matrilin 2. This gene encodes a member of the von Willebrand factor A domain containing protein family. This family of proteins is thought to be involved in the formation of filamentous networks in the extracellular matrices of various tissues. This protein contains five von Willebrand factor A domains. The specific function of this gene has not yet been determined. Two transcript variants encoding different isoforms have been found for this gene. [provided by RefSeq, Jul 2008] (NCBI Entrez Gene Database, 4147)
Link: http://www.ncbi.nlm.nih.gov/gene/4147
Set type: interacting protein
Association: protein-protein associations from low-throughput or high-throughput protein-protein interaction data
Measurement: association by data aggregation

Genes (20):
- ATXN1 (ataxin 1)
- ATXN1L (ataxin 1 like)
- ATXN7 (ataxin 7)
- CACNA1A (calcium voltage-gated channel subunit alpha1 A)
- CBFA2T3 (CBFA2/RUNX1 partner transcriptional co-repressor 3)
- COL1A1 (collagen type I alpha 1 chain)
- COL4A1 (collagen type IV alpha 1 chain)
- COL4A2 (collagen type IV alpha 2 chain)
- COL4A3 (collagen type IV alpha 3 chain)
- COL4A4 (collagen type IV alpha 4 chain)
- COL4A5 (collagen type IV alpha 5 chain)
- COL4A6 (collagen type IV alpha 6 chain)
- DVL3 (dishevelled segment polarity protein 3)
- FBN2 (fibrillin 2)
- FN1 (fibronectin 1)
- LAMA1 (laminin subunit alpha 1)
- MATN1 (matrilin 1)
- MATN3 (matrilin 3)
- MATN4 (matrilin 4)
- NID1 (nidogen 1)
